positive regulation of termination of RNA polymerase II transcription
Homo sapiens, Gene Ontology annotations

Any process that activates or increases the frequency, rate or extent of termination of RNA polymerase II transcription.

Identifier: GO:1904595
Synonyms: positive regulation of RNA 3'-end formation by RNA polymerase II; positive regulation of RNA polymerase II transcription termination; positive regulation of transcription termination from Pol II promoter; positive regulation of transcription termination from RNA polymerase II promoter; up regulation of RNA 3'-end formation by RNA polymerase II; up regulation of RNA polymerase II transcription termination
Parent terms: is a positive regulation of termination of DNA-templated transcription; is a regulation of termination of RNA polymerase II transcription
Regulates: positively regulates termination of RNA polymerase II transcription
Child terms with annotated genes: positive regulation of termination of RNA polymerase II transcription, poly(A)-coupled (4)
Aspect: biological process
Evidence codes: IDA direct assay

Genes annotated directly (1):
- WNK1 (WNK lysine deficient protein kinase 1): involved in, IDA PMID:29196535

Further genes annotated to more specific terms (4):
PPP1CA PPP1R10 PRR3 SETX
